Organism: Homo sapiens
Source: Enrichr library GeDiPNet 2023
Set type: genes associated with a disease
Resource: http://gedipnet.bicnirrh.res.in/

Genes (64):
ARID1A PTH1R NOTCH1 MCTP2 KMT2D MAP2K1 NKX2-5 FLI1 MMP2 RPS19 PAH FGFR1 AMER1 WT1 TRAF7 GJA8 NRAS SOS2 PTPN11 GATA5 GATA6 KDM6A WDPCP GDF1 JAG1
NKX2-6 STRA6 SMAD6 SPECC1L TBX1 TRIP13 DYNC2LI1 BUB1 DHCR7 UBE3B PUF60 BUB3 LZTR1 GJA5 TALDO1 MEIS2 MED12 GLI3 TRRAP MKS1 HRAS BUB1B RAP1A TGDS BRAF
GATA4 EHMT1 MMP14 CHD7 SRY NR2F2 SMAD4 CEP57 KRAS PPP1CB RNU4ATAC RAP1B CRELD1 ZNF148

Set: Aortic Coarctation
